Organism: Homo sapiens
Source: Harmonizome dataset GAD Gene-Disease Associations
Set type: disease
Association: gene-disease associations curated from genetic association studies
Measurement: genetic association by data aggregation from genome-wide association and other genetic association studies

Genes (46):
- HIF1A (hypoxia inducible factor 1 subunit alpha)
- AURKA (aurora kinase A)
- DKK3 (dickkopf Wnt signaling pathway inhibitor 3)
- VHL (von Hippel-Lindau tumor suppressor)
- INKA2 (inka box actin regulator 2)
- DAAM2 (dishevelled associated activator of morphogenesis 2)
- IL10 (interleukin 10)
- NEIL1 (nei like DNA glycosylase 1)
- APOC1 (apolipoprotein C1)
- SEMA4G (semaphorin 4G)
- XPO5 (exportin 5)
- DKK4 (dickkopf Wnt signaling pathway inhibitor 4)
- DGCR8 (DGCR8 microprocessor complex subunit)
- NSRP1 (nuclear speckle splicing regulatory protein 1)
- NFYC (nuclear transcription factor Y subunit gamma)
- SFRP4 (secreted frizzled related protein 4)
- APOE (apolipoprotein E)
- DICER1 (dicer 1, ribonuclease III)
- IGFBP3 (insulin like growth factor binding protein 3)
- AGO1 (argonaute RISC component 1)
- CYP1A1 (cytochrome P450 family 1 subfamily A member 1)
- DROSHA (drosha ribonuclease III)
- RXRA (retinoid X receptor alpha)
- CDH1 (cadherin 1)
- XPA (XPA, DNA damage recognition and repair factor)
- GEMIN4 (gem nuclear organelle associated protein 4)
- GSTM1 (glutathione S-transferase mu 1)
- VDR (vitamin D receptor)
- IL4R (interleukin 4 receptor)
- RING1 (ring finger protein 1)
- TARBP2 (TARBP2 subunit of RISC loading complex)
- BCL2 (BCL2 apoptosis regulator)
- DKK2 (dickkopf Wnt signaling pathway inhibitor 2)
- GSTT1 (glutathione S-transferase theta 1)
- MMP3 (matrix metallopeptidase 3)
- ERCC2 (ERCC excision repair 2, TFIIH core complex helicase subunit)
- RAN (RAN, member RAS oncogene family)
- CTDSPL (CTD small phosphatase like)
- PIWIL1 (piwi like RNA-mediated gene silencing 1)
- MMP1 (matrix metallopeptidase 1)
- SMAD7 (SMAD family member 7)
- HUWE1 (HECT, UBA and WWE domain containing E3 ubiquitin protein ligase 1)
- AGO2 (argonaute RISC catalytic component 2)
- SVIL (supervillin)
- CA9 (carbonic anhydrase 9)
- VEGFA (vascular endothelial growth factor A)

Gene list: carcinoma, renal cell; kidney neoplasms
disease cluster belonging to disease group cancer (Genetic Association Database)
